PD083612
Homo sapiens, Probes & Drugs

Targets (7):
- CDK5 (cyclin dependent kinase 5): biochemical pActivity 5.58
- CDK5R1 (cyclin dependent kinase 5 regulatory subunit 1): biochemical pActivity 5.58
- CHEK1 (checkpoint kinase 1): biochemical pActivity 7.8
- CLK1 (CDC like kinase 1): biochemical pActivity 6.58
- DYRK1A (dual specificity tyrosine phosphorylation regulated kinase 1A): biochemical pActivity 6.7
- GSK3-BETA: biochemical pActivity 6.38
- GSK3A (glycogen synthase kinase 3 alpha): biochemical pActivity 6.38
